small nodose ganglion
Mus musculus, Mouse Genome Informatics, Mammalian Phenotype annotations of single-gene genotypes

reduced size of the large group of sensory neuron cell bodies, anterior to the jugular vein, associated with the vagus nerve (tenth cranial nerve)

Identifier: MP:0001088
Synonyms: decreased nodose ganglion size; reduced nodose ganglion size; small inferior vagus ganglion; small inferior vagus ganglion of the vagus (X) nerve; small nodose ganglia
Parent terms: is a abnormal nodose ganglion morphology

Genes whose perturbation gives this phenotype (10):
- Bdnf (brain derived neurotrophic factor): Bdnf<tm1Gdy>/Bdnf<tm1Gdy> PMID:7746324; Bdnf<tm1Jae>/Bdnf<tm1Jae> PMID:12620975; Bdnf<tm1Lfr>/Bdnf<tm1Lfr> PMID:8137432; 2 more
- Chrd (chordin): Chrd<tm1Emdr>/Chrd<tm1Emdr> PMID:12810603
- Chtop (chromatin target of PRMT1): Chtop<tm1a(EUCOMM)Wtsi>/Chtop<tm1a(EUCOMM)Wtsi>
- Erbb3 (erb-b2 receptor tyrosine kinase 3): Erbb3<tm1Gne>/Erbb3<tm1Gne> PMID:9362461
- Nrg1 (neuregulin 1): Nrg1<tm1Gne>/Nrg1<tm1Gne> PMID:9362461; Nrg1<tm1Cbm>/Nrg1<tm1Cbm> PMID:7477375; Nrg1<tm1Zhou>/Nrg1<tm1Zhou> PMID:9789034; 1 more
- Ntf3 (neurotrophin 3): Ntf3<tm1Jae>/Ntf3<tm1Jae> PMID:7514502; Ntf3<tm1Par>/Ntf3<tm1Par> PMID:9364058; Ntf3<tm1Par>/Ntf3<tm1Par> PMID:9405689
- Ntf5 (neurotrophin 5): Ntf5<tm1Gdy>/Ntf5<tm1Gdy> PMID:7746324; Ntf5<tm1Jae>/Ntf5<tm1Jae> PMID:7746325
- Ntrk2 (neurotrophic tyrosine kinase, receptor, type 2): Ntrk2<tm1Kln>/Ntrk2<tm1Kln> PMID:9728915; Ntrk2<tm1Lfp>/Ntrk2<tm1Lfp> PMID:12654337; Ntrk2<tm1Bbd>/Ntrk2<tm1Bbd> PMID:12654337
- Ntrk3 (neurotrophic tyrosine kinase, receptor, type 3): Ntrk3<tm1Par>/Ntrk3<tm1Par> PMID:9405689
- Phox2a (paired-like homeobox 2a): Phox2a<tm1.1Sgu>/Phox2a<tm1.1Sgu> PMID:10882479; Phox2a<tm1Jbr>/Phox2a<tm1Jbr> PMID:9115735
